Organism: Schizosaccharomyces pombe
Source: Gene Ontology annotations
Aspect: biological process
Evidence codes: IBA biological aspect of ancestor; IC inferred by curator; IEA electronic annotation

Genes annotated directly (7):
- git11 (heterotrimeric G protein gamma subunit Git11): involved in, IBA
- git5 (G protein beta subunit Git5): involved in, IBA
- gpa1 (G-protein alpha subunit): involved in, IEA
- gpa2 (heterotrimeric G protein alpha-2 subunit Gpa2): involved in, IEA
- mam2 (pheromone p-factor receptor Mam2): involved in, IEA
- map3 (pheromone M-factor receptor Map3): involved in, IC PMID:8380233; IEA
- ric8 (synembryn ric8-like protein): involved in, IBA

Further genes annotated to more specific terms (8):
- cap1 (adenylyl cyclase-associated protein Cap1)
- cgs1 (cAMP-dependent protein kinase regulatory subunit Cgs1)
- cyr1 (adenylate cyclase)
- git1 (C2 domain protein Git1)
- git3 (G-protein-coupled receptor Git3)
- git7 (co-chaperone Git7)
- hsp90 (Hsp90 chaperone)
- pka1 (cAMP-dependent protein kinase catalytic subunit Pka1)

GO term: G protein-coupled receptor signaling pathway
The series of molecular signals initiated by a ligand binding to its receptor, in which the activated receptor promotes the exchange of GDP for GTP on the alpha-subunit of an associated heterotrimeric G-protein complex. The GTP-bound activated alpha-G-protein then dissociates from the beta- and gamma-subunits to further transmit the signal within the cell. The pathway begins with receptor-ligand interaction, and ends with regulation of a downstream cellular process. The pathway can start from the plasma membrane, Golgi or nuclear membrane.
Identifier: GO:0007186
Synonyms: G protein coupled receptor protein signaling pathway; G protein coupled receptor protein signalling pathway; G-protein coupled receptor protein signal transduction; G-protein coupled receptor protein signaling pathway; G-protein coupled receptor signalling pathway; G-protein-coupled receptor protein signalling pathway
Parent terms: is a signal transduction
Child terms with annotated genes: adenylate cyclase-modulating G protein-coupled receptor signaling pathway (11)
